Compounds and their targets, DGIdb
Organism: Homo sapiens
Each line gives the genes, then the name.

ADRB2 (TTD); ADRB1 (TTD) -> L-796568
ADRB2 (TTD); ADRB3 (TTD) -> KUL-7211
ADRB2 (TdgClinicalTrial) -> BAMOSIRAN
ADRB2 (TdgClinicalTrial) -> PW2101
ADRB2 (TdgClinicalTrial); ADRB1 (TdgClinicalTrial) -> OT-730
ADRB2 (TdgClinicalTrial); CHRM3 (TdgClinicalTrial) -> GSK-961081
ADRB2 (agonist, inhibitor; ChEMBL); ADRB1 (inhibitor; ChEMBL); ADRB3 (inhibitor; ChEMBL) -> DILEVALOL HYDROCHLORIDE
ADRB2 (agonist; ChEMBL) -> OLODATEROL HYDROCHLORIDE
ADRB2 (agonist; ChEMBL) -> BITOLTEROL MESYLATE
ADRB2 (agonist; ChEMBL) -> LEVALBUTEROL TARTRATE
ADRB2 (agonist; ChEMBL) -> ISOETHARINE HYDROCHLORIDE
ADRB2 (agonist; ChEMBL) -> REPROTEROL
ADRB2 (agonist; ChEMBL) -> VILANTEROL TRIFENATATE
ADRB2 (agonist; ChEMBL) -> TULOBUTEROL
ADRB2 (agonist; ChEMBL) -> GSK159802
ADRB2 (agonist; ChEMBL) -> INDACATEROL MALEATE
ADRB2 (agonist; ChEMBL) -> AZD3199
ADRB2 (agonist; ChEMBL) -> VILANTEROL .ALPHA.-PHENYL CINNAMATE
ADRB2 (agonist; ChEMBL) -> PIRBUTEROL ACETATE
ADRB2 (agonist; ChEMBL); ADRB3 (TTD) -> RIMITEROL
ADRB2 (agonist; ChEMBL); CHRM3 (inhibitor; ChEMBL) -> LAS190792
ADRB2 (agonist; ChEMBL); CHRM3 (inhibitor; ChEMBL) -> NAVAFENTEROL
ADRB2 (agonist; ChEMBL, DTC); SLC5A7 (DTC) -> TERBUTALINE SULFATE
ADRB2 (agonist; ChEMBL, DTC, GuideToPharmacology, TEND, TTD, TdgClinicalTrial); ADRB1 (agonist; GuideToPharmacology) -> CLENBUTEROL
ADRB2 (agonist; ChEMBL, GuideToPharmacology, TEND, TTD, TdgClinicalTrial); RGS4 (DTC) -> PROCATEROL
ADRB2 (agonist; ChEMBL, TEND, TTD, TdgClinicalTrial); UGT1A1 (FDA, PharmGKB); CYP2D6 (FDA, PharmGKB) -> ARFORMOTEROL
ADRB2 (agonist; ChEMBL, TTD) -> CARMOTEROL
ADRB2 (agonist; ChEMBL, TTD) -> METAPROTERENOL SULFATE
ADRB2 (agonist; ChEMBL, TTD); BCHE (inhibitor; GuideToPharmacology) -> BAMBUTEROL
ADRB2 (agonist; ChEMBL, TTD); CHRM2 (inhibitor; ChEMBL); CHRM3 (inhibitor; ChEMBL) -> BATEFENTEROL
ADRB2 (agonist; ChEMBL, TTD); TSHR (DTC) -> LEVALBUTEROL
ADRB2 (agonist; ChEMBL, TTD, TdgClinicalTrial) -> BEDORADRINE SULFATE
ADRB2 (agonist; ChEMBL, TdgClinicalTrial) -> PF-00610355
ADRB2 (agonist; ChEMBL, TdgClinicalTrial) -> MILVETEROL
ADRB2 (agonist; GuideToPharmacology) -> RACTOPAMINE
ADRB2 (agonist; GuideToPharmacology) -> ZINTEROL
ADRB2 (agonist; GuideToPharmacology); ADRB1 (agonist; GuideToPharmacology) -> BI-167107
ADRB2 (agonist; GuideToPharmacology); ADRB1 (agonist; GuideToPharmacology); ADRB3 (agonist; GuideToPharmacology) -> BRL 37344
ADRB2 (agonist; GuideToPharmacology); CHRM3 (inhibitor; GuideToPharmacology) -> CHF-6366
ADRB2 (agonist; GuideToPharmacology, PharmGKB, TEND, TdgClinicalTrial) -> METAPROTERENOL
